# pinene synthase activity

Organism: Arabidopsis thaliana
Source: Gene Ontology annotations
Aspect: molecular function
Evidence codes: IDA direct assay

Catalysis of the reaction: geranyl diphosphate = pinene + diphosphate. This reaction can produce (1R,5R)-alpha-pinene, (1S,5S)-alpha-pinene, (1R,5R)-beta-pinene and (1S,5S)-beta-pinene.

Genes annotated directly (1):
- AT3G25810 (Terpenoid cyclases/Protein prenyltransferases superfamily protein): enables, IDA PMID:12566586

Identifier: GO:0050550
Parent terms: is a terpene synthase activity
